Organism: Sus scrofa
Source: Gene Ontology annotations
Aspect: biological process
Evidence codes: IEA electronic annotation

Genes annotated directly (1):
- KCNQ1 (potassium voltage-gated channel subfamily Q member 1): involved in, IEA

Further genes annotated to more specific terms (1):
- NPHP3 (nephrocystin 3)

GO term: stomach development
The process whose specific outcome is the progression of the stomach over time, from its formation to the mature structure. The stomach is an expanded region of the vertebrate alimentary tract that serves as a food storage compartment and digestive organ.
Identifier: GO:0062094
Parent terms: is a animal gross anatomical part developmental process; part of digestive tract development
Child terms with annotated genes: determination of stomach left/right asymmetry (1)
